# CDHR1

Organism: Homo sapiens
Source: miEAA, miRTarBase mature

microRNAs (11):
hsa-miR-155-3p hsa-miR-3124-3p hsa-miR-3127-3p hsa-miR-3160-5p hsa-miR-3685 hsa-miR-384 hsa-miR-5691 hsa-miR-6756-3p hsa-miR-6805-3p hsa-miR-6885-3p hsa-miR-93-5p
